Disease: erythema nodosum
Species: Mus musculus
Database: Alliance of Genome Resources disease annotations
Description: A panniculitis that is characterized by sudden onset of painful, erythematous, subcutaneous nodules mainly localized to the pretibial areas. Lesions are usually bilateral and symmetrical, ranging from 1 to 5 cm in diameter.
Identifier: DOID:0080750
Parent terms: is a panniculitis; is a Drug Eruptions; is a Erythema
Evidence codes: IEA electronic annotation

Associated genes (25):
- C3 (complement component 3): marker via orthology, IEA based on C3 (Hsa)
- Cfb (complement factor B): marker via orthology, IEA based on CFB (Hsa)
- Gstm1 (glutathione S-transferase, mu 1): implicated via orthology, IEA based on GSTM1 (Hsa)
- Gstm2 (glutathione S-transferase, mu 2): implicated via orthology, IEA based on GSTM1 (Hsa)
- Gstm3 (glutathione S-transferase, mu 3): implicated via orthology, IEA based on GSTM1 (Hsa)
- Gstm6 (glutathione S-transferase, mu 6): implicated via orthology, IEA based on GSTM1 (Hsa)
- H2-D1 (histocompatibility 2, D region locus 1): implicated via orthology, IEA based on HLA-B (Hsa)
- H2-K1 (histocompatibility 2, K1, K region): implicated via orthology, IEA based on HLA-B (Hsa)
- H2-L (histocompatibility 2, D region locus L): implicated via orthology, IEA based on HLA-B (Hsa)
- H2-M10.1 (histocompatibility 2, M region locus 10.1): implicated via orthology, IEA based on HLA-B (Hsa)
- H2-M10.2 (histocompatibility 2, M region locus 10.2): implicated via orthology, IEA based on HLA-B (Hsa)
- H2-M10.4 (histocompatibility 2, M region locus 10.4): implicated via orthology, IEA based on HLA-B (Hsa)
- H2-M2 (histocompatibility 2, M region locus 2): implicated via orthology, IEA based on HLA-B (Hsa)
- H2-M3 (histocompatibility 2, M region locus 3): implicated via orthology, IEA based on HLA-B (Hsa)
- H2-Q1 (histocompatibility 2, Q region locus 1): implicated via orthology, IEA based on HLA-B (Hsa)
- H2-Q10 (histocompatibility 2, Q region locus 10): implicated via orthology, IEA based on HLA-B (Hsa)
- H2-Q2 (histocompatibility 2, Q region locus 2): implicated via orthology, IEA based on HLA-B (Hsa)
- H2-Q4 (histocompatibility 2, Q region locus 4): implicated via orthology, IEA based on HLA-B (Hsa)
- H2-Q6 (histocompatibility 2, Q region locus 6): implicated via orthology, IEA based on HLA-B (Hsa)
- H2-Q7 (histocompatibility 2, Q region locus 7): implicated via orthology, IEA based on HLA-B (Hsa)
- H2-Q8 (histocompatibility 2, Q region locus 8): implicated via orthology, IEA based on HLA-B (Hsa)
- H2-T23 (histocompatibility 2, T region locus 23): implicated via orthology, IEA based on HLA-B (Hsa)
- Lta (lymphotoxin A): implicated via orthology, IEA based on LTA (Hsa)
- Tnf (tumor necrosis factor): implicated via orthology, IEA based on TNF (Hsa)
- Vdr (vitamin D (1,25-dihydroxyvitamin D3) receptor): implicated via orthology, IEA based on VDR (Hsa)
